GO term: innate immune response activating cell surface receptor signaling pathway
Species: Homo sapiens
Database: Gene Ontology annotations
Description: The series of molecular signals initiated by a ligand binding to a cell surface receptor that leads to the activation of an innate immune response.
Identifier: GO:0002220
Synonyms: activation of innate immune response by cell surface receptor signaling pathway; innate immune response activating cell surface receptor signalling pathway
Parent terms: is a immune response-activating cell surface receptor signaling pathway; is a innate immune response-activating signaling pathway
Child terms with annotated genes: stimulatory killer cell immunoglobulin-like receptor signaling pathway (2); stimulatory C-type lectin receptor signaling pathway (21); cell surface pattern recognition receptor signaling pathway (45)
Aspect: biological process
Evidence codes: IDA direct assay

Genes annotated directly (1):
- LILRA2 (leukocyte immunoglobulin like receptor A2): involved in, IDA PMID:27572839

Further genes annotated to more specific terms (63):
- AP3B1 (adaptor related protein complex 3 subunit beta 1)
- CD14 (CD14 molecule)
- CHUK (component of inhibitor of nuclear factor kappa B kinase complex)
- CLEC6A (C-type lectin domain containing 6A)
- CLEC7A (C-type lectin domain containing 7A)
- COLEC10 (collectin subfamily member 10)
- COLEC11 (collectin subfamily member 11)
- CREBBP (CREB binding lysine acetyltransferase)
- ECSIT (ECSIT signaling integrator)
- EP300 (EP300 lysine acetyltransferase)
- FCN1 (ficolin 1)
- FCN2 (ficolin 2)
- FCN3 (ficolin 3)
- FFAR2 (free fatty acid receptor 2)
- FYN (FYN proto-oncogene, Src family tyrosine kinase)
- IKBKB (inhibitor of nuclear factor kappa B kinase subunit beta)
- IRAK1 (interleukin 1 receptor associated kinase 1)
- IRAK2 (interleukin 1 receptor associated kinase 2)
- IRAK4 (interleukin 1 receptor associated kinase 4)
- IRF3 (interferon regulatory factor 3)
- KIR2DS2 (killer cell immunoglobulin like receptor, two Ig domains and short cytoplasmic tail 2)
- KLRC1 (killer cell lectin like receptor C1)
- KLRC2 (killer cell lectin like receptor C2)
- KLRC3 (killer cell lectin like receptor C3)
- KLRC4 (killer cell lectin like receptor C4)
- KLRD1 (killer cell lectin like receptor D1)
- LBP (lipopolysaccharide binding protein)
- LY96 (lymphocyte antigen 96)
- LYN (LYN proto-oncogene, Src family tyrosine kinase)
- MAP3K7 (mitogen-activated protein kinase kinase kinase 7)
- MASP1 (MBL associated serine protease 1)
- MASP2 (MBL associated serine protease 2)
- MBL2 (mannose binding lectin 2)
- MYD88 (MYD88 innate immune signal transduction adaptor)
- NFKBIA (NFKB inhibitor alpha)
- NMI (N-myc and STAT interactor)
- OAS1 (2'-5'-oligoadenylate synthetase 1)
- PAK1 (p21 (RAC1) activated kinase 1)
- PAK2 (p21 (RAC1) activated kinase 2)
- PAK3 (p21 (RAC1) activated kinase 3)
- PIK3AP1 (phosphoinositide-3-kinase adaptor protein 1)
- PLCG2 (phospholipase C gamma 2)
- PRKCE (protein kinase C epsilon)
- RAB11FIP2 (RAB11 family interacting protein 2)
- RELA (RELA proto-oncogene, NF-kB subunit)
- RIPK2 (receptor interacting serine/threonine kinase 2)
- S100A14 (S100 calcium binding protein A14)
- SCIMP (SLP adaptor and CSK interacting membrane protein)
- SRC (SRC proto-oncogene, non-receptor tyrosine kinase)
- SYK (spleen associated tyrosine kinase)
- TBK1 (TANK binding kinase 1)
- TICAM1 (TIR domain containing adaptor molecule 1)
- TICAM2 (TIR domain containing adaptor molecule 2)
- TIRAP (TIR domain containing adaptor protein)
- TLR2 (toll like receptor 2)
- TLR4 (toll like receptor 4)
- TLR5 (toll like receptor 5)
- TNIP2 (TNFAIP3 interacting protein 2)
- TNIP3 (TNFAIP3 interacting protein 3)
- TRAF3 (TNF receptor associated factor 3)
- TRAF6 (TNF receptor associated factor 6)
- TRIL (TLR4 interactor with leucine rich repeats)
- TYROBP (transmembrane immune signaling adaptor TYROBP)
